Organism: Mus musculus
Source: Enrichr library miRTarBase 2017
Set type: experimentally supported targets of a microRNA
Resource: http://mirtarbase.mbc.nctu.edu.tw/

Genes (18):
- Ark2c (arkadia (RNF111) C-terminal like ring finger ubiquitin ligase 2C)
- Asxl2 (ASXL transcriptional regulator 2)
- Braf (B-Raf proto-oncogene, serine/threonine kinase)
- Ccdc82 (coiled-coil domain containing 82)
- Ddx11 (DEAD/H box helicase 11)
- Dennd4b (DENN domain containing 4B)
- Dnajb1 (DnaJ heat shock protein family (Hsp40) member B1)
- Dusp26 (dual specificity phosphatase 26)
- Elf1 (E74 like ETS transcription factor 1)
- Emc8 (ER membrane protein complex subunit 8)
- Fbp1 (fructose bisphosphatase 1)
- Kcnk6 (potassium inwardly-rectifying channel, subfamily K, member 6)
- Lhx9 (LIM homeobox protein 9)
- Lmbrd1 (LMBR1 domain containing 1)
- Mafk (Maf bZIP transcription factor K)
- Mau2 (MAU2 sister chromatid cohesion factor)
- Ppm1f (protein phosphatase 1F (PP2C domain containing))
- Slc6a2 (solute carrier family 6 (neurotransmitter transporter, noradrenalin), member 2)

Gene list: mmu-miR-1983
